Organism: Homo sapiens
Source: miEAA, TransmiR Transcription factors precursor

microRNAs (222):
hsa-let-7a-3 hsa-let-7b hsa-let-7g hsa-let-7i hsa-mir-10392 hsa-mir-10393 hsa-mir-10394 hsa-mir-10396a hsa-mir-10399 hsa-mir-103a-1 hsa-mir-103a-2 hsa-mir-10400 hsa-mir-107 hsa-mir-12119 hsa-mir-12136 hsa-mir-1225 hsa-mir-1229 hsa-mir-1233-1 hsa-mir-1234 hsa-mir-1244-1 hsa-mir-1248 hsa-mir-1268b hsa-mir-128-1 hsa-mir-1281 hsa-mir-1288
hsa-mir-1289-1 hsa-mir-1291 hsa-mir-1292 hsa-mir-1302-10 hsa-mir-1302-11 hsa-mir-1302-2 hsa-mir-1302-3 hsa-mir-1302-9 hsa-mir-1304 hsa-mir-1469 hsa-mir-151a hsa-mir-1537 hsa-mir-15b hsa-mir-16-2 hsa-mir-1914 hsa-mir-23a hsa-mir-24-2 hsa-mir-26a-2 hsa-mir-27a hsa-mir-2909 hsa-mir-31 hsa-mir-3115 hsa-mir-3128 hsa-mir-3146 hsa-mir-3150a
hsa-mir-3153 hsa-mir-3155a hsa-mir-3158-1 hsa-mir-3164 hsa-mir-3173 hsa-mir-3176 hsa-mir-3177 hsa-mir-3198-2 hsa-mir-32 hsa-mir-33b hsa-mir-3605 hsa-mir-3610 hsa-mir-3614 hsa-mir-3615 hsa-mir-3619 hsa-mir-3648-2 hsa-mir-3651 hsa-mir-3652 hsa-mir-3654 hsa-mir-3657 hsa-mir-3661 hsa-mir-3677 hsa-mir-3680-2 hsa-mir-3908 hsa-mir-3912
hsa-mir-3913-1 hsa-mir-3913-2 hsa-mir-4292 hsa-mir-4427 hsa-mir-4434 hsa-mir-4442 hsa-mir-4444-1 hsa-mir-4448 hsa-mir-4449 hsa-mir-4469 hsa-mir-4470 hsa-mir-4473 hsa-mir-4474 hsa-mir-4485 hsa-mir-4498 hsa-mir-4499 hsa-mir-4503 hsa-mir-4515 hsa-mir-4633 hsa-mir-4644 hsa-mir-4651 hsa-mir-4657 hsa-mir-4658 hsa-mir-4664 hsa-mir-4666a
hsa-mir-4676 hsa-mir-4688 hsa-mir-4700 hsa-mir-4742 hsa-mir-4753 hsa-mir-4754 hsa-mir-4762 hsa-mir-4763 hsa-mir-4769 hsa-mir-4775 hsa-mir-4782 hsa-mir-4797 hsa-mir-4799 hsa-mir-4804 hsa-mir-499a hsa-mir-5188 hsa-mir-548ar hsa-mir-548au hsa-mir-548c hsa-mir-548d-1 hsa-mir-548s hsa-mir-553 hsa-mir-555 hsa-mir-558 hsa-mir-5581
hsa-mir-5582 hsa-mir-5587 hsa-mir-5690 hsa-mir-5692c-2 hsa-mir-5696 hsa-mir-5699 hsa-mir-5706 hsa-mir-576 hsa-mir-583 hsa-mir-590 hsa-mir-593 hsa-mir-598 hsa-mir-6070 hsa-mir-6075 hsa-mir-6080 hsa-mir-6090 hsa-mir-612 hsa-mir-613 hsa-mir-616 hsa-mir-621 hsa-mir-636 hsa-mir-643 hsa-mir-647 hsa-mir-6504 hsa-mir-6511b-1
hsa-mir-6512 hsa-mir-6515 hsa-mir-671 hsa-mir-6727 hsa-mir-6733 hsa-mir-6734 hsa-mir-6738 hsa-mir-6741 hsa-mir-6742 hsa-mir-6747 hsa-mir-6749 hsa-mir-6750 hsa-mir-6751 hsa-mir-6764 hsa-mir-6765 hsa-mir-6767 hsa-mir-6773 hsa-mir-6775 hsa-mir-6776 hsa-mir-6777 hsa-mir-6778 hsa-mir-6780b hsa-mir-6782 hsa-mir-6783 hsa-mir-6797
hsa-mir-6805 hsa-mir-6806 hsa-mir-6807 hsa-mir-6808 hsa-mir-6816 hsa-mir-6821 hsa-mir-6822 hsa-mir-6825 hsa-mir-6832 hsa-mir-6835 hsa-mir-6839 hsa-mir-6842 hsa-mir-6844 hsa-mir-6846 hsa-mir-6847 hsa-mir-6849 hsa-mir-6850 hsa-mir-6851 hsa-mir-6852 hsa-mir-6853 hsa-mir-6856 hsa-mir-6857 hsa-mir-6859-1 hsa-mir-6862-2 hsa-mir-6869
hsa-mir-6874 hsa-mir-6875 hsa-mir-6877 hsa-mir-6892 hsa-mir-6893 hsa-mir-6894 hsa-mir-6895 hsa-mir-7110 hsa-mir-7111 hsa-mir-7114 hsa-mir-761 hsa-mir-7705 hsa-mir-7706 hsa-mir-7854 hsa-mir-7976 hsa-mir-8063 hsa-mir-8072 hsa-mir-8075 hsa-mir-937 hsa-mir-939 hsa-mir-940 hsa-mir-943

microRNA set: KAT7
